microRNA set: Prolactin signaling pathway
Species: Homo sapiens
Database: miEAA, miRPathDB KEGG mature

microRNAs (91):
hsa-let-7a-5p, hsa-miR-101-3p, hsa-miR-1178-3p, hsa-miR-1181, hsa-miR-1199-3p, hsa-miR-1234-3p, hsa-miR-124-3p, hsa-miR-125a-5p, hsa-miR-125b-5p, hsa-miR-126-3p, hsa-miR-1268a, hsa-miR-1268b, hsa-miR-138-5p, hsa-miR-139-5p, hsa-miR-141-3p, hsa-miR-142-5p, hsa-miR-143-3p, hsa-miR-145-5p, hsa-miR-146a-5p, hsa-miR-152-3p, hsa-miR-155-5p, hsa-miR-15b-5p, hsa-miR-181a-5p, hsa-miR-184, hsa-miR-193a-3p,
hsa-miR-195-5p, hsa-miR-196b-3p, hsa-miR-196b-5p, hsa-miR-199a-5p, hsa-miR-19a-3p, hsa-miR-19b-1-5p, hsa-miR-19b-3p, hsa-miR-200a-3p, hsa-miR-203a-3p, hsa-miR-206, hsa-miR-21-5p, hsa-miR-214-3p, hsa-miR-221-3p, hsa-miR-223-3p, hsa-miR-224-5p, hsa-miR-23a-3p, hsa-miR-23b-3p, hsa-miR-26a-5p, hsa-miR-27a-3p, hsa-miR-29a-3p, hsa-miR-29b-1-5p, hsa-miR-29b-3p, hsa-miR-30c-5p, hsa-miR-3134, hsa-miR-340-5p,
hsa-miR-346, hsa-miR-34a-5p, hsa-miR-365a-3p, hsa-miR-378a-3p, hsa-miR-3927-5p, hsa-miR-422a, hsa-miR-424-5p, hsa-miR-433-3p, hsa-miR-448, hsa-miR-451a, hsa-miR-4524a-5p, hsa-miR-4524b-5p, hsa-miR-4632-3p, hsa-miR-4643, hsa-miR-4691-3p, hsa-miR-4789-3p, hsa-miR-4789-5p, hsa-miR-490-5p, hsa-miR-494-3p, hsa-miR-497-5p, hsa-miR-503-5p, hsa-miR-5089-3p, hsa-miR-518c-5p, hsa-miR-541-5p, hsa-miR-543,
hsa-miR-550a-3p, hsa-miR-5581-3p, hsa-miR-585-3p, hsa-miR-642b-5p, hsa-miR-646, hsa-miR-668-3p, hsa-miR-6726-3p, hsa-miR-6764-3p, hsa-miR-6824-3p, hsa-miR-7-5p, hsa-miR-708-5p, hsa-miR-7107-5p, hsa-miR-8080, hsa-miR-892b, hsa-miR-9-3p, hsa-miR-96-5p
